Treponema denticola ATCC 35405: curated Gene Ontology annotations
Source: UniProt-GOA
Evidence codes: EXP inferred from experiment; IDA direct assay; IMP mutant phenotype; ISS sequence or structural similarity

2-aminoethylphosphonate:pyruvate transaminase activity (molecular function, GO:0047304)
- pntC (Bifunctional 2-aminoethylphosphonate cytidylyltransferase/aminotransferase): enables, EXP PMID:31420548

8-amino-7-oxononanoate synthase activity (molecular function, GO:0008710)
- TDE_2194 (8-amino-7-oxononanoate synthase): enables, ISS

NAD binding (molecular function, GO:0051287)
- fabV (Trans-2-enoyl-CoA reductase [NADH]): enables, IDA PMID:23050861

diguanylate cyclase activity (molecular function, GO:0052621)
- dgcA (Diguanylate cyclase A): enables, EXP PMID:33452878

glycerol kinase activity (molecular function, GO:0004370)
- glpK (Glycerol kinase): enables, ISS

glycine C-acetyltransferase activity (molecular function, GO:0008890)
- TDE_2194: enables, ISS

glycine-tRNA ligase activity (molecular function, GO:0004820)
- glyQS (Glycine--tRNA ligase): enables, ISS

homocysteine desulfhydrase activity (molecular function, GO:0047982)
- megL (L-methionine gamma-lyase): enables, EXP PMID:15845368

lacto-N-biosidase activity (molecular function, GO:0047403)
- TDE_1723 (Lacto-N-biosidase/N-acetyllactosaminidase): enables, EXP PMID:39239753

methionine gamma-lyase activity (molecular function, GO:0018826)
- megL: enables, EXP PMID:15845368

phosphoribosylaminoimidazole carboxylase activity (molecular function, GO:0004638)
- purE (Phosphoribosylaminoimidazole carboxylase): enables, EXP PMID:21548610

protein dimerization activity (molecular function, GO:0046983)
- glyQS: enables, ISS

pyridoxal phosphate binding (molecular function, GO:0030170)
- TDE_2194: enables, ISS

trans-2-enoyl-CoA reductase (NADH) activity (molecular function, GO:0050343)
- fabV: enables, IDA PMID:23050861; enables, EXP PMID:17382934; enables, EXP PMID:22906002

cytoplasm (cellular component, GO:0005737)
- dgcA: located in, EXP PMID:33452878

biotin biosynthetic process (biological process, GO:0009102)
- TDE_2194: involved in, ISS

fatty acid biosynthetic process (biological process, GO:0006633)
- fabV: involved in, IDA PMID:17382934

glycerol metabolic process (biological process, GO:0006071)
- glpK: involved in, ISS

negative regulation of single-species biofilm formation (biological process, GO:1900191)
- TDE_2508 (Outer membrane protein beta-barrel domain-containing protein): involved in, IMP PMID:24586498

regulation of cell adhesion (biological process, GO:0030155)
- TDE_2508: involved in, IMP PMID:24586498
